Neurofibroma
Homo sapiens, Enrichr library GeDiPNet 2023

Set type: genes associated with a disease
Resource: http://gedipnet.bicnirrh.res.in/

Genes (10):
- KIT (KIT proto-oncogene, receptor tyrosine kinase)
- NF1 (neurofibromin 1)
- NF2 (NF2, moesin-ezrin-radixin like (MERLIN) tumor suppressor)
- PDGFB (platelet derived growth factor subunit B)
- SDHB (succinate dehydrogenase complex iron sulfur subunit B)
- SDHC (succinate dehydrogenase complex subunit C)
- SMARCB1 (SWI/SNF related BAF chromatin remodeling complex subunit B1)
- SPRED1 (sprouty related EVH1 domain containing 1)
- SUFU (SUFU negative regulator of hedgehog signaling)
- SUZ12 (SUZ12 polycomb repressive complex 2 subunit)
